GO term: ethanolamine-phosphate phospho-lyase activity
Species: Bos taurus
Database: Gene Ontology annotations
Description: Catalysis of the reaction: H2O + phosphoethanolamine = acetaldehyde + NH4 + phosphate.
Identifier: GO:0050459
Parent terms: is a carbon-oxygen lyase activity, acting on phosphates
Aspect: molecular function
Evidence codes: IBA biological aspect of ancestor; IEA electronic annotation

Genes annotated directly (1):
- ETNPPL (ethanolamine-phosphate phospho-lyase): enables, IEA; IBA
